abnormal male germ cell morphology
Mus musculus, Mouse Genome Informatics, Mammalian Phenotype annotations of single-gene genotypes

any structural anomaly of male germ cells whether they are undifferentiated or fully differentiated

Identifier: MP:0006362
Parent terms: is a abnormal germ cell morphology
Child terms with annotated genes: decreased male germ cell number (656); teratozoospermia (426); abnormal spermatogonia morphology (41); abnormal spermatocyte morphology (85); abnormal spermatid morphology (209); multinucleated giant male germ cells (52); abnormal chromatoid body morphology (3)
Further genes annotated only to more specific terms: 816

Genes whose perturbation gives this phenotype (49):
- Ago4 (argonaute RISC catalytic subunit 4): Ago4<tm1.1Peco>/Ago4<tm1.1Peco> PMID:22863743
- Agtpbp1 (ATP/GTP binding protein 1): Agtpbp1<pcd>/Agtpbp1<pcd> PMID:1061118; Agtpbp1<pcd-3J>/Agtpbp1<pcd-3J> PMID:11884758; Agtpbp1<pcd-8J>/Agtpbp1<pcd-8J>
- Alk (anaplastic lymphoma kinase): Alk<tm1.1Rhp>/Alk<tm1.1Rhp> PMID:25955180
- Arsa (arylsulfatase A): Arsa<tm1Gie>/Arsa<tm1Gie> PMID:21965315
- Bmp8a (bone morphogenetic protein 8a): Bmp8a<tm1Blh>/Bmp8a<+> PMID:9463357
- Bmp8b (bone morphogenetic protein 8b): Bmp8b<tm1Blh>/Bmp8b<tm1Blh> PMID:8682296
- Brwd1 (bromodomain and WD repeat domain containing 1): Brwd1<repro5>/Brwd1<repro5> PMID:18353305; Brwd1<Gt(AW0417)Wtsi>/Brwd1<Gt(AW0417)Wtsi> PMID:18353305
- Bscl2 (BSCL2 lipid droplet biogenesis associated, seipin): Bscl2<tm1.2Gliu>/Bscl2<tm1.2Gliu> PMID:24778225
- Cd59b (CD59b antigen): Cd59b<tm1Jha>/Cd59b<tm1Jha> PMID:12594949
- Cdc20 (cell division cycle 20): Cdc20<Gt(XE368)Byg>/Cdc20<tm1Jvd> PMID:20941357
- Chd5 (chromodomain helicase DNA binding protein 5): Chd5<tm1.2Gmbr>/Chd5<tm1.2Gmbr> PMID:24252660
- Chtf18 (CTF18, chromosome transmission fidelity factor 18): Chtf18<tm1.1KhK>/Chtf18<tm1.1KhK> PMID:23133398
- Clcn2 (chloride channel, voltage-sensitive 2): Clcn2<tm1Tjj>/Clcn2<tm1Tjj> PMID:11250895; Clcn2<tm1Mlv>/Clcn2<tm1Mlv> PMID:11976342
- Cnot7 (CCR4-NOT transcription complex, subunit 7): Cnot7<tm1Jpr>/Cnot7<tm1Jpr> PMID:15199137
- Cst3 (cystatin C): Cst3<tm1(CST3*L68Q)Cnw>/Cst3<+> PMID:24500719
- Cyp19a1 (cytochrome P450, family 19, subfamily a, polypeptide 1): Cyp19a1<tm1Esi>/Cyp19a1<tm1Esi> PMID:10393934
- Dazl (deleted in azoospermia-like): Dazl<tm1Hjc>/Dazl<+> PMID:9288969
- Dhh (desert hedgehog): Dhh<tm1Amc>/Dhh<tm1Amc> PMID:11090455
- Dmrtc2 (doublesex and mab-3 related transcription factor like family C2): Dmrtc2<tm1.2Zark>/Dmrtc2<tm1.2Zark> PMID:17447844
- Dpy19l2 (dpy-19 like 2): Dpy19l2<tm1Lex>/Dpy19l2<tm1Lex> PMID:22764053
- Fshr (follicle stimulating hormone receptor): Fshr<tm1Saco>/Fshr<+> PMID:10775161
- Gba2 (glucosidase beta 2): Gba2<tm1Rus>/Gba2<tm1Rus> PMID:17080196
- Gpat2 (glycerol-3-phosphate acyltransferase 2, mitochondrial): Gpat2<tm1.1Nkn>/Gpat2<tm1.1Nkn> PMID:30951587
- Haspin (histone H3 associated protein kinase): Haspin<tm1Htan>/Haspin<tm1Htan> PMID:27389782
- Hoatz (HOATZ cilia and flagella associated protein): Hoatz<em1Seta>/Hoatz<em1Seta> PMID:32248064
- Hsd17b4 (hydroxysteroid (17-beta) dehydrogenase 4): Hsd17b4<tm1Baes>/Hsd17b4<tm1Baes> PMID:16484321
- Insl6 (insulin-like 6): Insl6<tm1Imad>/Insl6<tm1Imad> PMID:19520787
- Kcnj6 (potassium inwardly-rectifying channel, subfamily J, member 6): Kcnj6<wv>/Kcnj6<wv> PMID:7760215; Kcnj6<wv>/Kcnj6<+> PMID:7760215
- Kit (Kit proto-oncogene receptor tyrosine kinase): Kit<tm1Alf>/Kit<+> PMID:12406368
- M1ap (meiosis 1 associated protein): M1ap<Gt(RRO290)Byg>/M1ap<Gt(RRO290)Byg> PMID:23269666
- Nanos2 (nanos C2HC-type zinc finger 2): Nanos2<tm1Ysa>/Nanos2<tm1Ysa> PMID:18281459
- Nfe2l2 (nuclear factor, erythroid derived 2, like 2): Nfe2l2<tm1Ywk>/Nfe2l2<tm1Ywk> PMID:20692336
- Piwil1 (piwi-like RNA-mediated gene silencing 1): Piwil1<tm1Hfl>/Piwil1<tm1Hfl> PMID:12062093
- Pld6 (phospholipase D family member 6): Pld6<tm1.1Hsas>/Pld6<tm1.1Hsas> PMID:21397847
- Pramel1 (PRAME like 1): Pramel1<em1Liuw>/Pramel1<em1Liuw> PMID:37781892
- Psme4 (proteasome (prosome, macropain) activator subunit 4): Psme4<tm1Slek>/Psme4<tm1Slek> PMID:16581775
- Ranbp9 (RAN binding protein 9): Ranbp9<Gt(RHA056)Byg>/Ranbp9<Gt(RHA056)Byg> PMID:21561988
- repro31: repro31/repro31
- repro33: repro33/repro33
- Rnf168 (ring finger protein 168): Rnf168<Gt(156B6)Cmhd>/Rnf168<Gt(156B6)Cmhd> PMID:21552324; Rnf168<Gt(405F11)Cmhd>/Rnf168<Gt(405F11)Cmhd> PMID:21552324
- Smpd1 (sphingomyelin phosphodiesterase 1, acid lysosomal): Smpd1<tm1Esc>/Smpd1<tm1Esc> PMID:12213735
- Tbc1d20 (TBC1 domain family, member 20): Tbc1d20<bs>/Tbc1d20<bs> PMID:3955134
- Tdrd12 (tudor domain containing 12): Tdrd12<repro23>/Tdrd12<repro23> PMID:19897936
- Tdrd9 (tudor domain containing 9): Tdrd9<tm1.1Chum>/Tdrd9<tm1.1Chum> PMID:20059948
- Topaz1 (testis and ovary specific PAZ domain containing 1): Topaz1<tm1Ics>/Topaz1<tm1Ics> PMID:26358182
- Trim37 (tripartite motif-containing 37): Trim37<Gt(RRO307)Byg>/Trim37<Gt(RRO307)Byg> PMID:27044324
- Tssk3 (testis-specific serine kinase 3): Tssk3<em1Osb>/Tssk3<em1Osb> PMID:36306217
- Usp1 (ubiquitin specific peptidase 1): Usp1<tm1.1Ada>/Usp1<tm1.1Ada> PMID:19217432
- Usp2 (ubiquitin specific peptidase 2): Usp2<tm1.1Ssw>/Usp2<tm1.1Ssw> PMID:21543767
